# F-actin capping protein complex

Organism: Sus scrofa
Source: Gene Ontology annotations
Aspect: cellular component
Evidence codes: IBA biological aspect of ancestor; IEA electronic annotation

A heterodimer consisting of alpha and beta subunits that binds to and caps the barbed ends of actin filaments, thereby regulating the polymerization of actin monomers but not severing actin filaments.

Genes annotated directly (6):
- ADD2 (adducin 2): part of, IEA
- CAPZA1 (capping actin protein of muscle Z-line subunit alpha 1): part of, IEA; IBA
- CAPZA2 (capping actin protein of muscle Z-line subunit alpha 2): part of, IEA; IBA
- CAPZA3 (capping actin protein of muscle Z-line subunit alpha 3): part of, IEA; IBA
- CAPZB (capping actin protein of muscle Z-line subunit beta): part of, IEA
- MTPN (myotrophin): part of, IEA

Identifier: GO:0008290
Parent terms: is a protein-containing complex; part of actin cytoskeleton
